Organism: Homo sapiens
Source: Gene Ontology annotations
Aspect: biological process
Evidence codes: IBA biological aspect of ancestor; IDA direct assay; IEA electronic annotation; IGI genetic interaction; IMP mutant phenotype; ISS sequence or structural similarity

Genes annotated directly (8):
- ABCA7 (ATP binding cassette subfamily A member 7): involved in, ISS
- CD36 (CD36 molecule (CD36 blood group)): involved in, IMP PMID:18941241; IBA
- IDE (insulin degrading enzyme): involved in, IMP (has input APP; occurs in mitochondrion) PMID:23525105; ISS (occurs in microglial cell); IEA
- LDLR (low density lipoprotein receptor): involved in, ISS (occurs in astrocyte; has input APP; occurs in astrocyte; has input APP); IEA
- LRP1 (LDL receptor related protein 1): involved in, IMP (has input APP; occurs in smooth muscle cell of the brain vasculature; has input APP; occurs in smooth muscle cell of the brain vasculature) PMID:23152628; IMP (has input APP; occurs in neuron) PMID:24305823; ISS (has input APP); IBA
- LRP4 (LDL receptor related protein 4): involved in, IMP PMID:18289866
- MME (membrane metalloendopeptidase): involved in, IDA (has input APP; occurs in neuron; has input APP; occurs in neuron) PMID:15100223; IGI with APP (occurs in neuron) PMID:24825898; ISS (occurs in microglial cell); IEA
- TREM2 (triggering receptor expressed on myeloid cells 2): involved in, IMP (occurs in microglial cell) PMID:33097708; ISS (occurs in hippocampal formation); ISS (occurs in mature microglial cell); ISS (occurs in layer of hippocampus); 1 more

GO term: amyloid-beta clearance by cellular catabolic process
The process in which amyloid-beta is removed from extracellular brain regions by cell surface receptor-mediated endocytosis, followed by intracellular degradation.
Identifier: GO:0150094
Parent terms: is a catabolic process; is a amyloid-beta metabolic process; is a amyloid-beta clearance
